GO term: positive regulation of amino acid biosynthetic process
Species: Drosophila melanogaster
Database: Gene Ontology annotations
Description: Any process that activates or increases the frequency, rate or extent of cellular amino acid biosynthetic process.
Identifier: GO:2000284
Synonyms: positive regulation of amino acid anabolism; positive regulation of amino acid biosynthesis; positive regulation of amino acid formation; positive regulation of amino acid synthesis; positive regulation of cellular amino acid biosynthetic process
Parent terms: is a positive regulation of biosynthetic process; is a positive regulation of amino acid metabolic process; is a regulation of amino acid biosynthetic process
Regulates: positively regulates amino acid biosynthetic process
Aspect: biological process
Evidence codes: IMP mutant phenotype

Genes annotated directly (1):
- tn (thin): acts upstream of, IMP PMID:32223900
